Organism: Homo sapiens
Source: Harmonizome dataset NURSA Protein Complexes
Set type: protein complex
Association: protein-protein complex associations by identification of protein in complex recovered using IP-MS
Measurement: protein complex by immuno-precipitation followed by mass spectrometry

Genes (95):
ACTB, ACTG1, ACTG2, ALX1, ANKRD62, ARHGEF6, ARHGEF7, B3GLCT, C4B, CALM2, CAPZB, CCT3, CCT8, CNOT1, CNOT11, CNOT12, CNOT2, CNOT3, CNOT9, DCD, DDX17, DDX21, DSG1, DSP, EEF1A1,
EEF1G, EXOSC10, EXOSC6, FKBP15, FLII, FTL, GAPDH, GIT1, GOLGA2, HNRNPU, HSP90AA1, HSP90AB1, HSPA1A, HSPA1B, HSPA1L, HSPA2, HSPA5, HSPA6, HSPA8, HSPB1, HSPD1, IGF2BP3, KIF1C, KIF21A, KIF21B,
KIRREL2, LDHA, LMO7, MAD1L1, MCM8, MKI67, MYSM1, NCOA5, NID2, NPM1, NSUN2, NUCLEOLIN, PABPC4, PCBP1, PCBP2, PCBP3, PCMT1, PHGDH, PLEKHM1, PRDX1, PRDX6, PURB, RABEP2, RFC2, RFC5,
RPL19, RPLP0, SHMT2, TBC1D20, TCOF1, TKT, TOP2A, TSC22D4, TUBA1C, TUBA3E, TUBA4A, TUBB, TUBB2A, TUBB4B, TUFM, UBA1, USO1, WRNIP1, YBX1, YBX3

Gene list: BL1296 (IRS1)
